# positive regulation of protein localization to membrane (GO:1905477)

Organism: Homo sapiens
Source: miEAA, GO Annotations indirect mature

microRNAs (94):
- hsa-miR-548j-5p
- hsa-miR-193b-5p
- hsa-miR-6715a-3p
- hsa-miR-4703-5p
- hsa-miR-4311
- hsa-miR-19b-3p
- hsa-miR-34c-3p
- hsa-miR-6715b-3p
- hsa-miR-181a-5p
- hsa-miR-20b-5p
- hsa-miR-548ap-5p
- hsa-miR-548m
- hsa-miR-6760-3p
- hsa-miR-21-5p
- hsa-miR-4796-3p
- hsa-miR-183-5p
- hsa-miR-3908
- hsa-miR-548ay-5p
- hsa-miR-17-5p
- hsa-miR-3187-3p
- hsa-miR-1208
- hsa-miR-3942-5p
- hsa-miR-548s
- hsa-miR-548n
- hsa-miR-1252-5p
- hsa-miR-548ak
- hsa-miR-548ar-5p
- hsa-miR-519b-3p
- hsa-miR-4701-5p
- hsa-miR-548ai
- hsa-miR-1297
- hsa-miR-548d-5p
- hsa-miR-500a-3p
- hsa-miR-588
- hsa-miR-570-5p
- hsa-miR-548h-5p
- hsa-miR-4435
- hsa-miR-548b-5p
- hsa-miR-1303
- hsa-miR-4465
- hsa-miR-8066
- hsa-miR-3924
- hsa-miR-3609
- hsa-miR-9-5p
- hsa-miR-5580-3p
- hsa-miR-584-5p
- hsa-miR-130b-3p
- hsa-miR-148b-3p
- hsa-miR-128-3p
- hsa-miR-548ab
- hsa-miR-526b-3p
- hsa-miR-548bb-5p
- hsa-miR-548as-5p
- hsa-miR-26a-5p
- hsa-miR-93-3p
- hsa-miR-431-5p
- hsa-miR-519d-3p
- hsa-miR-125a-3p
- hsa-miR-548c-5p
- hsa-miR-519a-3p
- hsa-miR-548am-5p
- hsa-miR-7-5p
- hsa-miR-20a-5p
- hsa-miR-3148
- hsa-miR-5697
- hsa-miR-548o-5p
- hsa-let-7a-2-3p
- hsa-miR-335-5p
- hsa-miR-26b-5p
- hsa-miR-93-5p
- hsa-miR-548y
- hsa-miR-19a-3p
- hsa-miR-548ah-5p
- hsa-let-7g-3p
- hsa-miR-106a-5p
- hsa-miR-519c-3p
- hsa-miR-106b-5p
- hsa-miR-3611
- hsa-miR-548ae-5p
- hsa-miR-548w
- hsa-miR-548aq-5p
- hsa-miR-548au-5p
- hsa-miR-559
- hsa-miR-548ba
- hsa-miR-4766-3p
- hsa-miR-877-3p
- hsa-miR-483-5p
- hsa-miR-548i
- hsa-miR-4755-3p
- hsa-miR-548ag
- hsa-miR-6739-5p
- hsa-miR-4496
- hsa-miR-548ad-5p
- hsa-miR-548a-5p
